# GOBP_SIGNAL_TRANSDUCTION_IN_ABSENCE_OF_LIGAND

Organism: Homo sapiens
Source: MSigDB 2026.2.Hs, GO biological process

signal transduction in absence of ligand

Members (41):
AKT1, BAK1, BAX, BCL2, BCL2A1, BCL2L1, BCL2L10, BCL2L2, BOK, CASP2, CSF2, ERBB3, FYN, GATA1, GDNF, GPR61, GPR62, GSK3A, GSK3B, HSPA1A, HSPA1B, HTRA2, IFI6, IL1A, IL1B,
INHBA, ITGAV, KLF4, MAP2K5, MAPK7, MCL1, MOAP1, NRG1, PF4, PPP2R1B, RET, RIPK1, SNAI2, TERT, TNF, UNC5B

Exact source: GO:0038034
